Organism: Homo sapiens
Source: Harmonizome dataset PhosphoSitePlus Phosphosite-Disease Associations
Set type: disease
Association: protein-disease associations where mutation of phosphosite on protein is implicated in disease
Measurement: association by literature curation

Genes (5):
AGAP2, CTNNA1, EPHA2, EGFR, PTEN

Gene list: glioblastoma multiforme
The most malignant astrocytic tumor (WHO grade IV). It is composed of poorly differentiated neoplastic astrocytes and it is characterized by the presence of cellular polymorphism, nuclear atypia, brisk mitotic activity, vascular thrombosis, microvascular proliferation and necrosis. It typically affects adults and is preferentially located in the cerebral hemispheres. It may develop from diffuse astrocytoma WHO grade II or anaplastic astrocytoma (secondary glioblastoma), but more frequently, it manifests after a short clinical history de novo, without evidence of a less malignant precursor lesion (primary glioblastoma). Two histologic variants are recognized: giant cell glioblastoma and gliosarcoma. (WHO). Glial cell derived tumors arising from the optic nerve, usually presenting in childhood. Roughly 50% are associated with NEUROFIBROMATOSIS 1. Clinical manifestations include decreased visual acuity; EXOPHTHALMOS; NYSTAGMUS, PATHOLOGIC; STRABISMUS; pallor or swelling of the optic disc; and INTRACRANIAL HYPERTENSION. The tumor may extend into the optic chiasm and hypothalamus (MeSH).|A malignant form of astrocytoma histologically characterized by pleomorphism of cells, nuclear atypia, microhemorrhage, and necrosis. They may arise in any region of the central nervous system, with a predilection for the cerebral hemispheres, basal ganglia, and commissural pathways. Clinical presentation most frequently occurs in the fifth or sixth decade of life with focal neurologic signs or seizures (MeSH).|A malignant form of astrocytoma histologically characterized by pleomorphism of cells, nuclear atypia, microhemorrhage, and necrosis. They may arise in any region of the central nervous system, with a predilection for the cerebral hemispheres, basal ganglia, and commissural pathways. Clinical presentation most frequently occurs in the fifth or sixth decade of life with focal neurologic signs or seizures. (Experimental Factor Ontology, EFO_0000519)
